Organism: Homo sapiens
Source: miEAA, NPInter mature

microRNAs (10):
hsa-miR-382-5p, hsa-miR-149-3p, hsa-miR-199a-5p, hsa-miR-214-5p, hsa-miR-490-3p, hsa-miR-187-3p, hsa-miR-199b-5p, hsa-miR-7-2-3p, hsa-miR-3129-5p, hsa-miR-6504-3p

microRNA set: MROH6
